# basement membrane organization

Organism: Macaca mulatta
Source: Gene Ontology annotations
Aspect: biological process
Evidence codes: IBA biological aspect of ancestor; IEA electronic annotation

A process that is carried out at the cellular level which results in the assembly, arrangement of constituent parts, or disassembly of the basement membrane.

Genes annotated directly (2):
- PHLDB2 (pleckstrin homology like domain family B member 2): involved in, IBA; IEA
- PHLDB1 (pleckstrin homology like domain family B member 1): involved in, IBA; IEA

Genes annotated directly: involved in, IEA (11):
NID2 COL4A1 DAG1 HMCN1 PRICKLE1 CLASP1 CLASP2 FLRT2 PXDN NID1 FERMT1

Further genes annotated to more specific terms (10):
CMA1, CTSS, HPN, LAMB1, LAMB2, LAMB3, LAMB4, MEGF9, NTN4, RAMP2

Identifier: GO:0071711
Synonyms: basement membrane organisation
Parent terms: is a extracellular matrix organization
Child terms with annotated genes: basement membrane disassembly (3); basement membrane assembly (8)
